Echovirus E29 2C
Homo sapiens, Enrichr library Virus-Host PPI P-HIPSTer 2020

Set type: human proteins that interact, or are predicted to interact, with a virus or viral protein
Resource: http://phipster.org/

Genes (40):
- RAD23B (RAD23 nucleotide excision repair protein B)
- MCM7 (minichromosome maintenance complex component 7)
- SPG7 (SPG7 matrix AAA peptidase subunit, paraplegin)
- UBC (ubiquitin C)
- ANK2 (ankyrin 2)
- STAT1 (signal transducer and activator of transcription 1)
- BCS1L (BCS1 ubiquinol-cytochrome c reductase complex chaperone)
- PSMC4 (proteasome 26S subunit, ATPase 4)
- PSMC6 (proteasome 26S subunit, ATPase 6)
- YWHAZ (tyrosine 3-monooxygenase/tryptophan 5-monooxygenase activation protein zeta)
- CXADR (CXADR cell adhesion molecule)
- VCP (valosin containing protein)
- UBD (ubiquitin like modifier D)
- GRB2 (growth factor receptor bound protein 2)
- PAICS (phosphoribosylaminoimidazole carboxylase and phosphoribosylaminoimidazolesuccinocarboxamide synthase)
- SRC (SRC proto-oncogene, non-receptor tyrosine kinase)
- PSMC1 (proteasome 26S subunit, ATPase 1)
- ILK (integrin linked kinase)
- ARRB2 (arrestin beta 2)
- STAT3 (signal transducer and activator of transcription 3)
- YWHAQ (tyrosine 3-monooxygenase/tryptophan 5-monooxygenase activation protein theta)
- BRCA1 (BRCA1 DNA repair associated)
- YWHAH (tyrosine 3-monooxygenase/tryptophan 5-monooxygenase activation protein eta)
- TERF2 (telomeric repeat binding factor 2)
- KATNAL2 (katanin catalytic subunit A1 like 2)
- NOTCH4 (notch receptor 4)
- ATAD3A (ATPase family AAA domain containing 3A)
- FN1 (fibronectin 1)
- CD55 (CD55 molecule (Cromer blood group))
- CFTR (CF transmembrane conductance regulator)
- FIGNL1 (fidgetin like 1)
- TERF1 (telomeric repeat binding factor 1)
- SFN (stratifin)
- YWHAE (tyrosine 3-monooxygenase/tryptophan 5-monooxygenase activation protein epsilon)
- YWHAB (tyrosine 3-monooxygenase/tryptophan 5-monooxygenase activation protein beta)
- TK1 (thymidine kinase 1)
- TAP2 (transporter 2, ATP binding cassette subfamily B member)
- YWHAG (tyrosine 3-monooxygenase/tryptophan 5-monooxygenase activation protein gamma)
- ATM (ATM serine/threonine kinase)
- PSMC2 (proteasome 26S subunit, ATPase 2)
